Phenotype: abnormal common lymphocyte progenitor cell morphology
Species: Mus musculus
Database: Mouse Genome Informatics, Mammalian Phenotype annotations of single-gene genotypes
Description: any structural anomaly of a progenitor cell committed to the lymphoid lineage
Identifier: MP:0008249
Synonyms: abnormal CLP; abnormal common lymphoid progenitor cell; lymphoid stem cell abnormalities
Parent terms: is a abnormal bone marrow cell morphology/development; is a abnormal hematopoietic precursor cell morphology
Child terms with annotated genes: increased common lymphocyte progenitor cell number (2); decreased common lymphocyte progenitor cell number (6)

Genes whose perturbation gives this phenotype (13):
- Arid3a (AT-rich interaction domain 3A): Arid3a<tm1Pwt>/Arid3a<tm1Pwt> PMID:21199920
- Bcl11a (BCL11 transcription factor A): Bcl11a<tm1Ngc>/Bcl11a<+> PMID:23230003
- Cxcl12 (C-X-C motif chemokine ligand 12): Cxcl12<tm3.1(HBEGF/EGFP)Tng>/Cxcl12<+> PMID:20850355
- Fancc (Fanconi anemia, complementation group C): Fancc<tm1Mab>/Fancc<tm1Mab> PMID:11493445
- Flt3l (FMS-like tyrosine kinase 3 ligand): Flt3l<tm1Imx>/Flt3l<tm1Imx> PMID:12387740
- Gimap5 (GTPase, IMAP family member 5): Gimap5<m1Btlr>/Gimap5<m1Btlr> PMID:20190135
- Hmgb3 (high mobility group box 3): Hmgb3<tm1Dmb>/Y PMID:15358624
- Id2 (inhibitor of DNA binding 2): Id2<tm1Yyk>/Id2<tm1Yyk> PMID:17452521
- Kras (Kras proto-oncogene, GTPase): Kras<tm4.1Bbd>/Kras<tm4.1Bbd> PMID:25359213
- Msi2 (musashi RNA-binding protein 2): Msi2<Gt(E035H03)Wrst>/Msi2<Gt(E035H03)Wrst> PMID:21613258
- Myb (Myb proto-oncogene, transcription factor): Myb<boo>/Myb<boo> PMID:20610815
- Pclaf (PCNA clamp associated factor): Pclaf<tm1.1Lkd>/Pclaf<tm1.1Lkd> PMID:21844206
- Sod1 (superoxide dismutase 1, soluble): Sod1<tm1Cep>/Sod1<tm1Cep> PMID:11493445

Further genes annotated to more specific terms (8):
Ociad1, Satb1, Snrnp40, Lmbr1l, Zfp292, Pdia6, Mirc11, Zfyve16
